delta7-sterol 5(6)-desaturase activity
Arabidopsis thaliana, Gene Ontology annotations

Catalysis of the reaction: a Delta(7)-sterol + 2 Fe(II)-[cytochrome b5] + O2 + 2 H+ = a Delta(5),Delta(7)-sterol + 2 Fe(III)-[cytochrome b5] + 2 H2O.

Identifier: GO:0050046
Synonyms: lathosterol oxidase activity
Parent terms: is a sterol desaturase activity
Aspect: molecular function
Evidence codes: IEA electronic annotation

Genes annotated directly (2):
- AT3G02590 (Fatty acid hydroxylase superfamily protein): enables, IEA
- STE1 (sterol 1): enables, IEA
